Transcription factor: SALL1 (spalt like transcription factor 1)
Species: Homo sapiens
Database: ChEA3 tissue library, muscle
Content: genes co-expressed with the factor in samples of this tissue

Co-expressed genes (299):
TRIM71 ARID3B SGPP2 AFF2 HIC2 GPR19 SEC61A2 CBL ISL1 SMARCC1 ARHGAP42 NR6A1 DAB1 SALL2 FIGN WNK3 DCAKD DNAJC6 VANGL2 PRTG KDM5B SPMIP4 TJP1 IGF2BP1 ZNF608
ZMYM3 SLC31A1 SAP130 PHF21B SINHCAF CCKBR ACVR1B LHX8 SETD5 WASF1 PTPRD ATP1B2 CSTF3 PROSER1 SALL4 OR5BH1P TRIM24 USP51 RP11-753E22.3 CCNJL EFNA4 ZC4H2 PHF21A TMEM92 UGT3A2
CSNK2A2 SGPL1 DNMT3B TET1 MEX3A JADE3 CBX5 SEPTIN3 E2F5 PLEKHA8 NETO1 YWHAZ FAM169A FGD6 IGF2BP3 MAPK1IP1L DSG2 MAML3 SALL3 CTTNBP2 FOXA3 NEK3 LINGO1 GRIP1 ATP1A1
ASXL3 ELAPOR2 NIPSNAP1 TDRP GFY PDK3 NSUN7 KIF5C LIN28B DLG3 DSP NOL4L CXXC4 AP3M1 RBPMS2 EPB41L3 ZNF280B SENP1 RP11-113C12.4 FAM241B TANC2 PDK1 PKP2 SLC39A10 SHROOM2
ZMAT4 KDM1A BMP2 CHRNA3 CIMAP3 SLC36A4 SPIN4 DCAF7 ONECUT1 C1orf226 SLIT2 BCORL1 HTR1B ITSN1 PITPNB ANP32A RBPMS PHC1P1 ZBTB39 KCNMB4 KIAA1958 RP11-549A6.1 FAM184A DPP3P2 CYFIP2
CCNJ IGF2BP2 MID1 ETV1 RNMT RPL5 PLAGL2 PBX3 MACROH2A2 CLTRN PCYT1B DSC2 C20orf96 PCDH7 CASK SCAF4 FGD1 RFX6 INTS6L CPSF3 MYOCD KCNIP4 LIX1 SLC6A16 ZNF391
MYO6 FOXP4 MSANTD3-TMEFF1 NONO FKBP1B CTC-260E6.7 GAPDHP49 ELFN1 PTPN13 ILDR2 TGIF2 ATP5MFP6 HSD3B2 PURG NUDT4 RALYL SORD XPR1 ZNF280C PAICS REST CDH2 CELSR3 RHPN2 TOMM34
SUPT3H SERINC5 FAM234B EPOP SIAH2 LEF1 GGA2 NLGN3 STRBP TOMM20 CCNB1IP1 GNAS SRSF12 HACD3 TGFB2 PRSS16 UBAP2L TSPAN6 DRC2 RYBP F11R BAZ2A SUPT20H VSIG10L RP11-98H4.1
SKIDA1 PRKCZ RP11-556G22.1 SEPTIN6 FAM117B NOS1AP MSX2 FRMD4B AP2B1 RNF38 KCNH7 ZSWIM5 PHF6 WASF3 NINL AFDN HAND1 ARID3A ALG8 NID2 ADNP2 MYEF2 EFNB3 AC243790.1 CMTM4
UNC5C INPP5F DLL3 GATA4 ALX1 COL6A4P2 COX6CP13 LAMA1 RPS6KA1 CCDC160 PRRC2C C2orf72 ABI2 AC021876.4 TBX20 POGK FERMT1 RMI2 HMGB3 NELL2 VN1R81P ELAVL1 PRICKLE1 GATA6 TMEM88
BRWD3 BIK OVGP1 AKIRIN1 LDHB INA XRCC1 HMGA2 TOM1L1 STK26 KCTD15 KCTD1 KDM6A KIAA0753 GDF11 BTG3 STX3 DIP2B GRIN2A CRHBP AGBL5 PCYOX1L ZFP36L1 ARID1A RND2
ALDH7A1 CNNM1 TP53BP2 CADPS MLLT3 HOOK1 MACROH2A1 VWDE ARL5B CTPS2 RNASEH1P1 SLC7A3 WAC HROB SIN3A GYG2 ELOVL6 ZIC3 JPH3 TRPC1 EZR CTD-2583A14.11 CAPRIN1 WLS
